Organism: Homo sapiens
Source: Harmonizome dataset GO Molecular Function Annotations 2025
Set type: molecular function
Association: gene-molecular function associations from curated gene annotations
Measurement: association by literature curation

Genes (327):
ZNF451, UBR4, TRIM32, TRIM49B, MDM2, UBE3B, RFWD3, TOPORS, HERC5, TRIM51G, UHRF2, ARIH2, ZNRF3, ZBED1, RNF31, RNF144B, RNF5, RNF213, ZNRF1, SIAH3, MYLIP, TRIM24, TRIM15, RNF26, NT5C2,
HERC6, RNF2, RNF128, RNF19A, RAG1, RFPL4AL1, NEDD4, RNF111, HLTF, RNF146, RNF212B, MGRN1, TRAF3IP2, DTX2, TRIM71, RCHY1, RNF166, PRPF19, RNF138, MARCHF8, STUB1, MMAB, C10orf90, RNF121, RNF228,
FBXL22, RNF144A, MARCHF6, NEURL4, FBXO27, ZMIZ2, MKRN2, UBR1, RNF112, RNF114, SMURF1, TRIM38, GID4, MARCHF5, ITCH, KCMF1, WWP2, TRIM49C, UBR2, SIAH2, MKRN1, TRIM3, IRF2BPL, TRIM14, TRIM25,
RNF115, RNF223, TRAF7, FBXO2, PPIL2, MEX3C, TRIM64, RNF6, NFX1, MIB1, TRIM22, UBR3, NSMCE1, RNF103, CARD16, NCCRP1, TRIM11, RFFL, EGR2, TRIM47, PELI2, SHPRH, PML, RNF139, TRIM44,
RFPL4A, HERC3, TRIM40, FBXO6, MARCHF2, BSPRY, CUL3, CDC42, RFPL2, UBR5, PEX2, PPP1R11, CBL, RNF34, CUL9, ARK2C, RNF113A, TRIM8, RNF11, TRIM45, TRIML1, RFPL4B, NHLRC1, TRIM55, PEX10,
NEURL2, RPGR, VPS11, TRIM2, RNF135, DCST1, TRIM35, RNF25, TRIM58, TRIM37, SYVN1, SMURF2, RNF38, TRIM21, TRIM31, LRSAM1, UBE2D2, TRIM43, MARCHF1, HECW2, RNF225, TRIM26, HECTD2, FBXO17, RNF220,
AMFR, UBE3A, RNF126, PJA1, RNF13, DTX3, TRIM68, KIAA1586, PIAS1, UBE3D, TRAF3, RNF181, ATG5, BIRC3, PIAS2, TRIM48, TRIM17, PJA2, MYCBP2, TRIM62, LOC122513141, TRIM56, NEURL3, RNF148, RFPL1,
RNFT1, RNF44, RNFT2, PIAS3, RNF125, HECTD1, MARCHF7, TRIM64C, SH3RF3, PEX12, ZNF598, TRIM73, NEURL1B, RNF43, VPS18, TRIML2, TRIP12, RNF41, ANKIB1, DTX3L, TRIM51, RNF208, XIAP, RNF149, ANAPC11,
RNF175, NEDD4L, RNF157, RLIM, RNF215, SH3RF1, RNF4, BIRC7, UBE2C, TRIM52, FBXO44, ASB1, MSL2, TRIM28, LTN1, TRIM41, TRIM59, RNF123, TRIM5, RNF186, TRIM49, TRIM64B, TRIM10, C6orf89, MUL1,
TRIM43B, RNF14, RNF130, RNF7, UFL1, ZMIZ1, SH3RF2, ATG12, TRIM27, BFAR, TRIM13, RFPL3, RNF183, RNF122, RNF216, TRIM39, TRIM69, ARK2N, HECW1, CUL4A, TRIM72, TRAF6, UHRF1, PRKN, PDZRN3,
NSMCE2, FANCL, RNF19B, TMEM129, SIAH1, ZNRF4, NHLRC3, HERC2, RBBP6, CCAR1, WWP1, TRIM6-TRIM34, RING1, TRAIP, RANBP2, TRIM54, MMACHC, RNF133, RNF217, UBE3C, TRIM63, PIAS4, RNF10, IRF2BP1, UBE2D1,
TRIM49D2, RNF180, RNF145, MEFV, TRAF5, MIB2, TRIM9, BIRC2, TRIM65, RNF8, TRIM77, ZNRF2, UBE2O, HACE1, NEURL1, CBX4, TRIM60, AREL1, RNF40, PELI3, TRIM75, UBE2D3, ASB2, RNF150, MKRN3,
ATG3, RNF185, TRIM7, RNF167, CBLL2, TANK, HERC4, TRIM23, TRIM4, TRIM61, RNF227, WDR24, PELI1, HUWE1, RC3H2, TRIM50, ASB12, RC3H1, RNF39, ARIH1, CBLL1, DTX4, RNF152, TRIM74, RNF20,
RBX1, DTX1

Gene set: ubiquitin-like protein ligase activity
Link: http://amigo.geneontology.org/amigo/term/GO:0061659
